Organism: Homo sapiens
Source: miEAA, miRTarBase mature

microRNAs (1):
- hsa-miR-181a-5p

microRNA set: PCDHB6
